Curated Gene Ontology annotations of one organism
Evidence codes: IDA direct assay; ISS sequence or structural similarity

glycerol kinase activity (molecular function, GO:0004370)
- glpK (Glycerol kinase): enables, ISS

glycine-tRNA ligase activity (molecular function, GO:0004820)
- glyQS (Glycine--tRNA ligase): enables, ISS

magnesium ion binding (molecular function, GO:0000287)
- Cbei_4837 (D-galactonate dehydratase family member Cbei_4837): enables, IDA PMID:24697546

phosphate butyryltransferase activity (molecular function, GO:0050182)
- ptb (Phosphate butyryltransferase): enables, IDA PMID:2317039

protein dimerization activity (molecular function, GO:0046983)
- glyQS: enables, ISS

protein-phosphocysteine-sugar phosphotransferase activity (molecular function, GO:0090563)
- srlE (PTS system glucitol/sorbitol-specific EIIB component): enables, ISS

glycerol metabolic process (biological process, GO:0006071)
- glpK: involved in, ISS

phosphoenolpyruvate-dependent sugar phosphotransferase system (biological process, GO:0009401)
- srlE: involved in, ISS

Organism: Clostridium beijerinckii NCIMB 8052
